glutathione catabolic process
Dictyostelium discoideum, Gene Ontology annotations

The chemical reactions and pathways resulting in the breakdown of glutathione, the tripeptide glutamylcysteinylglycine, which acts as a coenzyme for some enzymes and as an antioxidant in the protection of sulfhydryl groups in enzymes and other proteins.

Identifier: GO:0006751
Synonyms: glutathione breakdown; glutathione catabolism; glutathione degradation
Parent terms: is a glutathione metabolic process; is a modified amino acid catabolic process; is a sulfur compound catabolic process
Aspect: biological process
Evidence codes: IBA biological aspect of ancestor; IEA electronic annotation

Genes annotated directly (3):
- oplah (5-oxo-L-proline amidohydrolase): involved in, IBA
- DDB_G0295781 (hypothetical protein): involved in, IBA
- DDB_G0286727 (PUA domain-containing protein): involved in, IEA; IBA
